leptin-mediated signaling pathway (GO:0033210)
Rattus norvegicus, miEAA, GO Annotations indirect mature

microRNAs (9):
rno-miR-200a-3p, rno-miR-98-5p, rno-miR-17-5p, rno-miR-34a-5p, rno-miR-140-5p, rno-miR-93-5p, rno-miR-9a-5p, rno-miR-138-5p, rno-miR-124-3p
